# high-density lipoprotein particle remodeling

Organism: Rattus norvegicus
Source: Gene Ontology annotations
Aspect: biological process
Evidence codes: IBA biological aspect of ancestor; IDA direct assay; IEA electronic annotation; ISO sequence orthology

The acquisition, loss or modification of a protein or lipid within a high-density lipoprotein particle, including the hydrolysis of triglyceride by hepatic lipase, with the subsequent loss of free fatty acid, and the transfer of cholesterol esters from LDL to a triglyceride-rich lipoprotein particle by cholesteryl ester transfer protein (CETP), with the simultaneous transfer of triglyceride to LDL.

Genes annotated directly (4):
- Pltp (phospholipid transfer protein): involved in, IBA; IEA; ISO
- Lipg (lipase G, endothelial type): involved in, IBA; IEA; ISO
- Apom (apolipoprotein M): involved in, IBA; ISO
- Lipc (lipase C, hepatic type): involved in, IDA PMID:8157689; IBA; ISO

Genes annotated directly: involved in, IEA; ISO (5):
Abcg1, Pla2g3, Apoa4, Lcat, Abca5

Genes annotated directly: involved in, ISO (5):
Apoa2, Apoc3, Apoa1, Apoe, Scarb1

Genes annotated directly: involved in, IBA (4):
Lpl, Pnlip, Pnliprp1, Pnliprp2

Identifier: GO:0034375
Synonyms: HDL remodeling; HDL remodelling; high-density lipoprotein particle remodelling
Parent terms: is a plasma lipoprotein particle remodeling
